FLI1 (Homo sapiens): relations recorded in curated interaction databases

FLI1 interacts with AAMP (BIND) [PMID 16007217]; ACTL6A (BioGRID) [PMID 30962207]; ADCY1 (BIND) [PMID 15735734]; ARHGEF5 (BIND) [PMID 15735734]; ARID1A (BioGRID) [PMID 30962207]; ARID1B (BioGRID) [PMID 30962207]; ARID2 (BioGRID) [PMID 30962207]; ASIC4 (BIND) [PMID 16007217]; ASNS (BIND) [PMID 15735734]; ATF1 (BIND/BioGRID) [PMID 15806162, 30962207]; ATF2 (BIND) [PMID 15546613]; BCL2L11 (BIND) [PMID 16007217]; BCL3 (BIND) [PMID 15829968]; BRCA1 (BioGRID) [PMID 11313879]; CAV1 (BIND) [PMID 15735734]; CAV2 (BIND) [PMID 15735734]; CDK14 (BIND) [PMID 15735734]; CHUK (BIND) [PMID 15494311, 15808510]; CLDN12 (BIND) [PMID 15735734]; CNOT4 (BIND) [PMID 15735734]; CNTNAP2 (BIND) [PMID 15735734]; COX5B (BIND) [PMID 16007217]; CREB1 (BIND) [PMID 15806162, 16007217]; CREBBP (BIND) [PMID 15808510]; CTBP2 (IntAct/BioGRID) [PMID 25416956].
FLI1 interacts with CTNNB1 (BIND) [PMID 15592430, 15829968]; DDX18 (BIND) [PMID 16007217]; DPF2 (BioGRID) [PMID 30962207]; E2F1 (BIND) [PMID 11799067, 15574337]; E2F2 (BIND) [PMID 15574337]; E2F3 (BIND) [PMID 15574337]; E2F4 (BIND) [PMID 11799067, 15525513, 15782160]; EHD3 (BIND) [PMID 16007217]; ELK1 (BIND/BioGRID) [PMID 9010223, 15806162]; ELN (BIND) [PMID 15735734]; EP300 (BIND) [PMID 15494311]; EPAS1 (BIND) [PMID 15735734]; ERBB2 (BIND) [PMID 15380516]; ERCC3 (BIND) [PMID 15893730, 16007217]; ERG (IntAct/BioGRID/HPRD) [PMID 9681824, 35140242]; ERVW-1 (BIND) [PMID 15735734]; ESR1 (BIND) [PMID 15808510]; ESX1 (BIND) [PMID 15897875]; ETV4 (IntAct/BioGRID) [PMID 35140242]; ETV6 (BioGRID/HPRD) [PMID 9651344]; EWSR1 (BioGRID/HPRD) [PMID 8604338, 10827180, 14534527, 30962207]; FMNL1 (BioGRID) [PMID 23182705]; FUS (BioGRID) [PMID 30962207]; FZD1 (BIND) [PMID 15735734]; GALNT11 (BIND) [PMID 15735734].
FLI1 interacts with GATA1 (BioGRID/HPRD) [PMID 10364157, 12556498, 12724402]; GCC1 (BIND) [PMID 15735734]; GMPPA (BIND) [PMID 16007217]; GTF2B (BIND) [PMID 15897875]; GYPC (BIND) [PMID 16007217]; H3-3A (BioGRID) [PMID 36089195]; H3-3B (BioGRID) [PMID 36089195]; H3-4 (BIND) [PMID 15494311]; H3C1 (BioGRID) [PMID 36089195]; H3C10 (BioGRID) [PMID 36089195]; H3C11 (BioGRID) [PMID 36089195]; H3C12 (BioGRID) [PMID 36089195]; H3C2 (BioGRID) [PMID 36089195]; H3C3 (BioGRID) [PMID 36089195]; H3C4 (BioGRID) [PMID 36089195]; H3C6 (BioGRID) [PMID 36089195]; H3C7 (BioGRID) [PMID 36089195]; H3C8 (BioGRID) [PMID 36089195]; HDAC3 (BIND) [PMID 15494311, 15829968]; HIPK2 (BIND) [PMID 15735734]; HOXA1 (BIND) [PMID 15735734]; HOXA10 (BIND) [PMID 15735734]; HOXA11 (BIND) [PMID 15735734]; HOXA13 (BIND) [PMID 15735734]; HOXA3 (BIND) [PMID 15735734].
FLI1 interacts with HOXA5 (BIND) [PMID 15735734]; HOXA6 (BIND) [PMID 15735734]; HOXA7 (BIND) [PMID 15735734]; HOXA9 (BIND) [PMID 15735734]; IFI35 (BIND) [PMID 15380516]; IGFBP2 (BIND) [PMID 16007217]; IKBKB (BIND) [PMID 15494311]; IL1B (BIND) [PMID 16007217]; IRF8 (IntAct/BioGRID) [PMID 35140242]; JUN (BIND) [PMID 15546613, 15806162]; KAT2B (BioGRID) [PMID 17884818, 19158279]; KAT5 (BIND) [PMID 15829968]; KLF1 (BioGRID/HPRD) [PMID 12556498]; KLF2 (BIND) [PMID 15735666]; LAPTM4A (BIND) [PMID 16007217]; LIMS1 (BIND) [PMID 16007217]; LRP1B (BIND) [PMID 16007217]; LRRC17 (BIND) [PMID 15735734]; LSM5 (BIND) [PMID 15735734]; MAP3K1 (BIND) [PMID 15829968]; MBD1 (BIND) [PMID 14633992]; MBD2 (BIND) [PMID 14633992]; MBD3 (BIND) [PMID 14633992]; MDFIC (BIND) [PMID 15735734]; MDH2 (BIND) [PMID 15735734].
FLI1 interacts with MECP2 (BIND) [PMID 14633992]; MED1 (BIND) [PMID 15989967]; MEIS1 (BIND) [PMID 16007217]; MET (BIND) [PMID 15735734]; METTL2B (BIND) [PMID 15735734]; MPV17 (BIND) [PMID 16007217]; MSH2 (BIND) [PMID 16007217]; MSH6 (BIND) [PMID 16007217]; MYC (BIND) [PMID 15856024]; MYCN (BIND) [PMID 15660126]; NCOA3 (BIND) [PMID 15808510]; NCOR1 (BIND) [PMID 15829968]; NCOR2 (BIND) [PMID 15494311]; NFKB1 (BIND) [PMID 15494311, 15829968]; NPY (BIND) [PMID 15735734]; ORC2 (BIND) [PMID 15910003]; OSGEPL1 (BIND) [PMID 16007217]; PAX7 (IntAct/BioGRID) [PMID 35140242]; PAX9 (IntAct/BioGRID) [PMID 35140242]; PBRM1 (BioGRID) [PMID 30962207]; PCBP1 (BIND) [PMID 16007217]; PCLO (BIND) [PMID 15735734]; PEG10 (BIND) [PMID 15735734]; PHF10 (BioGRID) [PMID 30962207]; PIAS1 (BioGRID) [PMID 16148010].
FLI1 interacts with PIAS2 (BIND/BioGRID) [PMID 15580267, 16148010]; PKD1L1 (BIND) [PMID 15735734]; PMS2 (BIND) [PMID 15735734]; POLR2A (BIND) [PMID 15565158, 15808510, 15829968, 15899964]; POT1 (BIND) [PMID 15735734]; PPIA (BIND) [PMID 15735734]; PRKCD (BioGRID) [PMID 19158279]; PTPN4 (BIND) [PMID 16007217]; RB1 (BIND) [PMID 15716956]; RBL2 (BIND) [PMID 15525513]; RELA (BIND) [PMID 15494311, 15652748, 15660126]; RIGI (BioGRID) [PMID 32513696]; RPRM (BIND) [PMID 16007217]; RUVBL1 (BIND) [PMID 15829968]; RUVBL2 (BIND) [PMID 15829968]; SCIN (BIND) [PMID 15735734]; SERPINB13 (BIND) [PMID 15829968]; SERPINE1 (BIND) [PMID 15735734]; SIAH1 (IntAct/BioGRID) [PMID 25416956]; SLC35F6 (BIND) [PMID 16007217]; SMAD3 (IntAct/BioGRID) [PMID 20211142]; SMAD9 (BIND/IntAct/BioGRID/HPRD) [PMID 15231748]; SMARCA2 (BioGRID) [PMID 30962207]; SMARCA4 (BioGRID) [PMID 30962207]; SMARCB1 (BioGRID) [PMID 30962207].
FLI1 interacts with SMARCC1 (BioGRID) [PMID 30962207]; SMARCC2 (BioGRID) [PMID 30962207]; SMARCD1 (BioGRID) [PMID 30962207]; SMARCD2 (BioGRID) [PMID 30962207]; SMARCD3 (BioGRID) [PMID 30962207]; SMARCE1 (BioGRID) [PMID 30962207]; SNRPC (HPRD) [PMID 10827180]; SOX15 (IntAct/BioGRID) [PMID 35140242]; SOX2 (IntAct/BioGRID) [PMID 35140242]; SOX30 (IntAct/BioGRID) [PMID 25416956]; SP1 (BIND) [PMID 11988536]; SP100 (IntAct) [PMID 15247905]; SP110 (BIND) [PMID 16007217]; SP7 (IntAct/BioGRID) [PMID 35140242]; SPEG (BIND) [PMID 16007217]; SRF (BIND/BioGRID/HPRD) [PMID 8604338, 10606656, 15806162]; SS18 (BioGRID) [PMID 30962207]; SSX2 (BioGRID) [PMID 30962207]; SSX2B (BioGRID) [PMID 30962207]; ST7 (BIND) [PMID 15735734]; STEAP2 (BIND) [PMID 15735734]; STK11IP (BIND) [PMID 16007217]; STYXL1 (BIND) [PMID 15735734]; TAB2 (BIND) [PMID 15829968]; TAF1 (BIND) [PMID 15899964, 15988478].
FLI1 interacts with TAF15 (BioGRID) [PMID 30962207]; TBXAS1 (BIND) [PMID 15735734]; TDP2 (BIND/HPRD) [PMID 12743594]; TES (BIND) [PMID 15735734]; TGFBR2 (BIND) [PMID 15735734]; TLK2 (IntAct) [PMID 33323470]; TNS1 (BIND) [PMID 16007217]; TP53I3 (BIND) [PMID 16007217]; TRRAP (BIND) [PMID 15735734]; TSGA10 (BIND) [PMID 16007217]; UBE2D1 (BIND) [PMID 15494311]; UBE2I (BioGRID) [PMID 16148010]; USP9X (BioGRID) [PMID 36330954]; VGF (BIND) [PMID 15735734]; XRCC5 (BIND) [PMID 15910003]; YWHAE (BIND) [PMID 15494311]; ZBTB17 (BIND) [PMID 15856024]; ZBTB33 (BIND) [PMID 15543138].
FLI1 is in a complex with ELK1 (CORUM) [PMID 9010223]; ELK4 (CORUM) [PMID 9010223].